ZNF534 (zinc finger protein 534)
Homo sapiens, ChEA3 tissue library, upper GI

Content: genes co-expressed with the factor in samples of this tissue

Co-expressed genes (300):
GPR88, AC098614.1, RP11-123M21.2, RP11-680H20.1, CDC20P1, GSTA9P, SNRPCP9, RPL7AP71, RP11-529K1.3, XXBAC-B476C20.10, ZNF485, RP4-641G12.3, CLEC4A, CHRD, NAGA, RP11-544A12.5, RPS7P4, C8orf58, BRINP1, TMCO6, RPL23AP43, RP11-428P16.3, PLEKHG7, RP11-252I14.1, AC009961.2,
LMF1, TBX18, ZSWIM4, RPS18P6, ACER1, ZNF135, RP11-365F18.3, ETV6, TREX2, ENOPH1, CDKN2C, C8orf34, FAM174A, PCDHB2, RP11-163G10.2, ZEB2P1, BMS1P10, AOX2P, KLF11, TNRC6A, ZHX1-C8orf76, RP11-9D8.1, ZGRF1, PIGZ, EPS15,
NAALADL1, CALCB, ELP3, PDE1B, SLC45A1, GEMIN2, RCL1, C4orf46, CDH23, AC009965.1, RP5-1136G2.1, SPDYE20P, NR3C2, AP000620.1, RP11-136C24.1, HLA-DQB2, CDH4, STRN4, PHF14, NKRF, MEP1B, KB-1683C8.1, RPL9P5, SNRPGP8, RAD17,
AMPD2, RP11-576C12.1, DCAF17, RPL34P21, RPS27AP2, CTDP1, RABEPK, IPO7P2, RTP1, SOSTDC1, FAM86B2, ANKZF1, MXD4, CCNJ, RPL35P3, GCK, DMXL2, RP11-467M13.3, ST8SIA5, AC009133.22, RP1-182O16.1, CXCR5, HIBCH, PRR32, MEF2A,
PLAC9, AC245100.1, RP3-423B22.5, FOXF1, ATP6V1D, FAM20B, AADAT, ARL6, ABCB8, AC073052.1, NCKAP5L, ENTPD2, GLDN, TRPC6, ZNF772, GS1-124K5.2, EMILIN2, B3GNT8, TRAPPC2L, TBX6, BMS1P15, MORN5, RPL37P2, RP11-372E1.1, DUXAP7,
MTMR12, IL9R, CLEC4M, SULF1, PPP1CC, RP5-1052I5.2, DHX29, FBXO40, BMS1P9, ZCCHC9, GRAPL, RPL21P7, GAPDHP73, DPY19L4, SHC1, MAU2, ADAM29, IRF7, EMSY, LRRC4B, BANK1, PEX11A, WDR83, INTS7, DDX19A,
IMPA2, SERTAD2, TMEM74, SLC46A1, RP11-16F15.2, SYNGAP1, SMC6, B9D2, MTND2P12, RP11-159H3.1, AC005251.3, DNAJB5, CD48, ZNF44, WSCD2, GABRG2, ZNF235, ZBTB10, IKZF5, ASPRV1, RP11-8L18.2, MPC1, MLF2, STAT5A, TMSB4XP2,
SPATA31A7, GDNF, P3H2, RHEX, CTXN1, LRRC57, EDIL3, FHIP2A, LINGO3, CFAP77, RPL27AP5, TARS2, GALNTL6, PGRMC2, XAGE5, SNRPCP13, YJEFN3, CTD-2206N4.4, BAG5, CLEC4D, STAG3L4, CHKB, DPH7, FBXO44, MRPL28,
NSMAF, ABCA6, CSF2, SSR3, LURAP1, GDF5-AS1, RPL7AP30, IRX2, CLK2, ZNF324, PGF, CTD-2574D22.6, UCHL5, DPAGT1, ZSCAN31, RTBDN, PER1, MAP3K1, TPST2, ZC4H2, TMEM67, ASLP1, RP11-613M5.2, RILPL2, PYROXD2,
ERG, RP11-193E15.4, KCND1, SHF, IDH3G, RP11-409K15.1, NRBP1, OR11A1, EFHC2, ARRB1, NWD1, LNX2, ADD3, PIKFYVE, PPIAP22, RP11-209A2.1, SLC18B1, ZNF782, COMMD2, RP11-380G5.3, MGMT, MOG, SHISA3, DNTTIP1, NCBP3,
LYRM4, ALDH1A2, ZFP3, CES1P1, SGCD, RPL21P39, LRRC58, KRTAP9-6, COL21A1, POU2F3, RP11-388B24.4, CACNA1D, TMT1B, ATP6AP1, KLHL4, ACCS, AC113404.1, RP11-444E17.6, C3orf49, ELMOD3, GDF10, PCDH20, C1orf54, ZNF610, CTD-3092A11.1,
TAFAZZIN, FIZ1, NCOA5, WRN, TGFBR3, CTD-2410N18.1, CTD-2349B8.1, ADAM11, DNAAF5, ZDHHC1, CA5BP1, ORC5, PIGB, ZNF736, EEF1B2P2, MALSU1, WDR97, TCF21, ACTR6, ACTR1B, AC240274.1, SDCCAG8, ISLR, CCDC158, UFC1
